# Bone mineral density (hip)

Organism: Homo sapiens
Source: Harmonizome dataset GWAS Catalog SNP-Phenotype Associations
Set type: phenotype
Association: gene-phenotype associations by manual GWAS curation
Measurement: genetic association by data aggregation from genome-wide association and other genetic association studies

disease cluster belonging to disease group metabolic (Genetic Association Database)

Genes (9):
SEM1, COLEC10, ESR1, CCDC170, LOC102724957, HDAC5, CKAP5, HROB, CRHR1

Link: https://www.ebi.ac.uk/gwas/search?query=Bone mineral density (hip)
